Organism: Homo sapiens
Source: miEAA, NPInter mature

microRNAs (33):
hsa-miR-1227-3p, hsa-miR-1243, hsa-miR-1246, hsa-miR-1266-5p, hsa-miR-1287-5p, hsa-miR-1297, hsa-miR-1299, hsa-miR-142-3p, hsa-miR-186-3p, hsa-miR-21-3p, hsa-miR-26a-2-3p, hsa-miR-26b-3p, hsa-miR-27a-3p, hsa-miR-27b-3p, hsa-miR-3151-5p, hsa-miR-3152-3p, hsa-miR-3157-5p, hsa-miR-3190-5p, hsa-miR-326, hsa-miR-330-3p, hsa-miR-365a-3p, hsa-miR-4255, hsa-miR-4257, hsa-miR-4290, hsa-miR-449b-3p,
hsa-miR-485-3p, hsa-miR-508-3p, hsa-miR-509-3p, hsa-miR-516b-3p, hsa-miR-518c-3p, hsa-miR-665, hsa-miR-770-5p, hsa-miR-802

microRNA set: PCK2
